# Age at first live birth 2754 raw

Organism: Homo sapiens
Source: Enrichr library UK Biobank GWAS v1
Set type: genes mapped to variants associated with a trait
Resource: https://www.ukbiobank.ac.uk/tag/gwas/

Genes (22):
- BARHL2 (BarH like homeobox 2)
- BCL11A (BCL11 transcription factor A)
- CDH8 (cadherin 8)
- CNGB3 (cyclic nucleotide gated channel subunit beta 3)
- ESR1 (estrogen receptor 1)
- GATAD2A (GATA zinc finger domain containing 2A)
- HS6ST2 (heparan sulfate 6-O-sulfotransferase 2)
- HTT (huntingtin)
- IKZF4 (IKAROS family zinc finger 4)
- IP6K2 (inositol hexakisphosphate kinase 2)
- LHFPL3 (LHFPL tetraspan subfamily member 3)
- MAD1L1 (mitotic arrest deficient 1 like 1)
- MAML3 (mastermind like transcriptional coactivator 3)
- MMS22L (MMS22 like, DNA repair protein)
- MST1R (macrophage stimulating 1 receptor)
- PAX1 (paired box 1)
- RHOA (ras homolog family member A)
- SORCS3 (sortilin related VPS10 domain containing receptor 3)
- STMND1 (stathmin domain containing 1)
- TMEM182 (transmembrane protein 182)
- TMTC2 (transmembrane O-mannosyltransferase targeting cadherins 2)
- TRAF3 (TNF receptor associated factor 3)
